Organism: Rattus norvegicus
Source: miRDB v6.0
Method: targets predicted by MirTarget, scored from 50 to 100; a score above 80 is most likely real

Predicted targets, score 80 to 90 (22):
Mapk6 Smok Cd74 Abcd3 Spata1 Sp4 Slc6a8 Sec22a H3f3b Slc25a46 Dhx32 Acadl Rcor1 Mael Ikbkb Ube2n Ces1d Syce1 Slc10a2 Idua Ccnb2 Sftpa1

Predicted targets, score 90 to 100 (5):
- Poglut2 (protein O-glucosyltransferase 2)
- Prb3 (proline-rich protein BstNI subfamily 3)
- Magi2 (membrane associated guanylate kinase, WW and PDZ domain containing 2)
- Meis1 (Meis homeobox 1)
- Gpr6 (G protein-coupled receptor 6)

microRNA: rno-miR-466c-5p
